# GO0005452 inorganic anion exchanger activity

Organism: Homo sapiens
Source: miEAA, miRWalk GO mature

microRNAs (11):
- hsa-miR-16-5p
- hsa-miR-19b-3p
- hsa-miR-25-3p
- hsa-miR-26b-5p
- hsa-miR-30a-5p
- hsa-miR-335-5p
- hsa-miR-34a-5p
- hsa-miR-455-3p
- hsa-miR-484
- hsa-miR-615-3p
- hsa-miR-92a-3p
